Organism: Nakaseomyces glabratus CBS 138
Source: Gene Ontology annotations
Aspect: molecular function
Evidence codes: IEA electronic annotation

Genes annotated directly: enables, IEA (10):
- CAGL0D04048g
- CAGL0E05346g
- CAGL0E06204g
- CAGL0F08987g
- CAGL0H03938g
- CAGL0I01562g
- CAGL0J00627g
- CAGL0L05126g
- VMA1 (H(+)-transporting V1 sector ATPase subunit A)
- VMA13 (H(+)-transporting V1 sector ATPase subunit H)

GO term: proton-transporting ATPase activity, rotational mechanism
Enables the transfer of protons from one side of a membrane to the other by a rotational mechanism according to the reaction: ATP + H2O + 4 H+(in) => ADP + phosphate + 5 H+(out).
Identifier: GO:0046961
Synonyms: hydrogen ion transporting ATPase activity, rotational mechanism
Parent terms: is a proton transmembrane transporter activity; is a ATPase-coupled monoatomic cation transmembrane transporter activity; is a ATPase activity, coupled to transmembrane movement of ions, rotational mechanism
